# PMC11057055__F5

Organism: Homo sapiens
Source: Harmonizome dataset PFOCR Pathway Figure Associations 2024
Set type: pathway
Association: protein-pathway associations extracted from figures in published literature
Measurement: association by literature curation

Identification of microRNA (miRNA) target genes (Pathway Figure Optical Character Recognition, )

Genes (100):
ABI1, ACTA2, ACTC1, ADAMTS2, AGTR2, ARGLU1, ASPN, ATP7A, BECN1, C1QTNF6, CCND1, CDKN1A, COL1A1, COL1A2, COL3A1, COL5A1, COL5A2, COL7A1, CTSK, CXADR, CXCL12, CXCL8, DKK3, EGFR, EGR1,
ELN, FBN1, FGF2, FGF7, FN1, FOS, FOXF1, FXR1, GBE1, GJA1, GNA13, HDGF, HGF, HIF1A, IGF1, IL10, ITGAV, ITGB1, JAG1, KLHL7, LAMA3, MAPK1, MMP2, MTOR, MYH10,
MYH9, NEK2, NOTCH1, NR2F2, NREP, PAPPA, PDE4A, PDGFB, PHLPP2, PLEC, PPARG, PRKAG2, PTEN, PTGS2, PTPRZ1, RGMA, RP2, RUNX2, RUNX3, SCN2A, SKI, SMAD1, SMAD2, SMAD3, SMAD4,
SMAD7, SNAI2, SP1, SPHK2, STAT3, TAC1, TFAP2A, TGFB2, TGFBR1, TGFBR2, THBS1, TIMP2, TOPORS, TP53, TP63, TPM1, TRAF4, VCAN, VEGFA, VPS35, WASF2, WASF3, WNT3A, YAP1, ZEB2

Study: PMC11057055
Link: https://pfocr.wikipathways.org/figures/PMC11057055__F5.html
